Organism: Danio rerio
Source: FishEnrichr library GO Biological Process 2018
Set type: genes annotated to a Gene Ontology biological process

Genes (12):
- bcl10 (BCL10 immune signaling adaptor)
- chuk (component of inhibitor of nuclear factor kappa B kinase complex)
- cradd (CARD and death domain containing adaptor protein)
- ikbkb (inhibitor of nuclear factor kappa B kinase subunit beta)
- irak1 (interleukin 1 receptor associated kinase 1)
- irak3 (interleukin 1 receptor associated kinase 3)
- malt1 (MALT paracaspase 1)
- malt3 (MALT paracaspase 3)
- rnf25 (ring finger protein 25)
- terf2ip (telomeric repeat binding factor 2, interacting protein)
- tlr9 (toll-like receptor 9)
- ube2nb (ubiquitin-conjugating enzyme E2Nb)

Gene set: positive regulation of NF-kappaB transcription factor activity (GO:0051092)
